HSDL1 (Homo sapiens): relations recorded in curated interaction databases

HSDL1 interacts with AKAP1 (BioGRID) [PMID 34079125]; ASB14 (BioGRID) [PMID 33961781]; C3AR1 (IntAct/BioGRID) [PMID 28514442]; CD63 (BioGRID) [PMID 33961781]; CLEC16A (BioGRID) [PMID 36538041]; CLPP (BioGRID) [PMID 32628020]; CMTM5 (BioGRID) [PMID 33961781]; COQ9 (BioGRID) [PMID 27499296]; CRELD1 (BioGRID) [PMID 33961781]; CYB5B (BioGRID) [PMID 33961781]; DNAH12 (BioGRID) [PMID 33961781]; EDA2R (IntAct/BioGRID) [PMID 26186194, 28514442, 33961781]; ESR2 (BioGRID) [PMID 29509190]; FHIP1B (IntAct) [PMID 34882091]; FPR2 (IntAct/BioGRID) [PMID 28514442, 33961781]; GAL (BioGRID) [PMID 33961781]; GPR21 (IntAct/BioGRID) [PMID 28514442, 33961781]; HBB (BioGRID) [PMID 33961781]; HCST (BioGRID) [PMID 33961781]; HTR3D (IntAct/BioGRID) [PMID 28514442]; IFT20 (BioGRID) [PMID 33961781]; IGHM (BioGRID) [PMID 33961781]; IMPDH1 (IntAct/BioGRID) [PMID 28514442]; KCNJ6 (IntAct/BioGRID) [PMID 28514442]; KCNK3 (IntAct) [PMID 36012204].
HSDL1 interacts with KDSR (BioGRID) [PMID 33961781]; LDLRAD1 (BioGRID) [PMID 33961781]; LPAR2 (BioGRID) [PMID 33961781]; LYPD3 (IntAct/BioGRID) [PMID 26186194, 28514442, 33961781]; MAPT (IntAct) [PMID 35063084]; MDFI (BioGRID) [PMID 33961781]; MGRN1 (IntAct/BioGRID) [PMID 28514442]; MINDY2 (BioGRID) [PMID 26186194]; MTCH1 (BioGRID) [PMID 32877691]; MTCH2 (BioGRID) [PMID 32877691]; NMRAL1 (BioGRID) [PMID 31796584]; NT5E (IntAct/BioGRID) [PMID 26186194, 28514442, 33961781]; NTRK1 (BioGRID) [PMID 25921289]; OCIAD1 (BioGRID) [PMID 32877691]; PICK1 (BioGRID) [PMID 33961781]; PITPNA (IntAct/BioGRID) [PMID 17353931, 33961781]; PITPNB (BioGRID) [PMID 33961781]; PLEKHA4 (BioGRID) [PMID 31091453]; PPTC7 (IntAct/BioGRID) [PMID 28514442, 33961781]; RNF13 (BioGRID) [PMID 33961781]; RNF149 (BioGRID) [PMID 33961781]; RNF19B (IntAct/BioGRID) [PMID 28514442, 33961781]; RNF4 (BioGRID) [PMID 29180619]; RRP1B (IntAct) [PMID 20926688]; RTN4 (BioGRID) [PMID 26186194, 33961781].
HSDL1 interacts with SAYSD1 (BioGRID) [PMID 33961781]; SCN3B (IntAct/BioGRID) [PMID 28514442, 33961781]; SLC31A1 (BioGRID) [PMID 33961781]; STUM (BioGRID) [PMID 33961781]; TGFA (BioGRID) [PMID 33961781]; TM4SF20 (IntAct/BioGRID) [PMID 26186194, 28514442, 33961781]; TM4SF5 (BioGRID) [PMID 33961781]; TOMM22 (IntAct/BioGRID) [PMID 28514442]; TRABD (IntAct/BioGRID) [PMID 26186194, 28514442]; TRIM28 (BioGRID) [PMID 29955894]; TRIM67 (BioGRID) [PMID 36215168]; TSPAN15 (BioGRID) [PMID 33961781]; TSPAN2 (IntAct/BioGRID) [PMID 28514442, 33961781]; TSPAN31 (BioGRID) [PMID 33961781]; TSPAN8 (BioGRID) [PMID 33961781]; TYROBP (BioGRID) [PMID 33961781]; VIPR2 (IntAct/BioGRID) [PMID 28514442]; WWOX (BioGRID) [PMID 30619736].